# CHL1

Organism: Homo sapiens
Source: Harmonizome dataset CCLE Cell Line Gene CNV Profiles
Set type: cell line
Association: gene-cell line associations by copy number variation of gene across cell lines
Measurement: copy number variation by microarray

High copy number (225):
MIR3156-2, LOC644669, CXADRP3, POTEC, APOBEC3C, APOBEC3H, APOBEC3G, APOBEC3F, APOBEC3D, CBX7, SNORD43, MIEF1, RPL3, SNORD139, SNORD83A, SNORD83B, PDGFB, ATF4, RPS19BP1, ENTHD1, CACNA1I, CBX6, DMC1, DDX17, KDELR3,
NPTXR, DNAL4, CBY1, FAM227A, TOMM22, SUN2, JOSD1, KCNJ4, ELFN2, GTPBP1, MFNG, LGALS2, CDC42EP1, CARD10, MC2R, MAFF, MIR659, MIR658, TMEM184B, NOL12, MIR4534, SH3BP1, SOX10, GALR3, ANKRD54,
GGA1, POLR2F, DCUN1D3, LOC81691, ACSM3, ERI2, H1-0, GCAT, PDXP, EIF3L, TRIOBP, APOBEC3A, APOBEC3B, SLC16A8, PICK1, BAIAP2L2, PLA2G6, SYNGR1, MGAT3, TAB1, LOC100506472, CSNK1E, ANKRD30B, DERA, LMO3,
MGST1, LGALS1, C22orf23, MICALL1, APOBEC3A_B, SKP1P2, SLC12A5, BCRP2, P2RX6, SLC7A4, P2RX6P, LRRC74B, MIR4325, SPO11, MTRNR2L3, RERGL, NCOA5, SYN3, PPP4R1L, PMEPA1, MIR4532, ZBP1, PCK1, CTCFL, CIMIP1,
MIR3974, RAE1, RBM38, CAPZA3, SLCO1B3, PLCZ1, GOLT1B, SPX, RECQL, PYROXD1, BMP7, SLCO1C1, PDE3A, LINC00965, PIK3C2G, MISO1, CYP4F35P, LOC100506393, LDHB, IAPP, GYS2, SLCO1B7, SLCO1A2, SLCO1B1, AEBP2,
MC3R, ANKRD20A5P, KCNJ8, AUTS2, PLEKHA5, LINC00971, CBLN4, SERPIND1, CMAS, ABCC9, ZNF519, MED15, KLHL22, ZNF74, SCARF2, ST8SIA1, LZTR1, THAP7-AS1, LRRC74BNL, THAP7, AIFM3, POM121L4P, TMEM191A, DGCR6L, MLLT10P1,
CRKL, SNAP29, RTN4R, TMTC1, FRG1BP, LOC400927, FLJ13224, SINHCAF, ETNK1, C2CD5, LINC00298, PI4KA, LINC00941, PDPR, IPO8, OVCH1, KLHL42, TSPAN11, CAPRIN2, SLC15A5, DDX11, DDX11-AS1, FAM66B, BNC2, C12orf71,
ERGIC2, FAR2, MIR4756, PTHLH, MRPS35, REP15, MANSC4, MED21, MIR920, PFDN4, DOK5, CCDC91, TM7SF3, CYP24A1, INTS13, FGFR1OP2, PPFIBP1, BMAL2, CHST11, H3-5, BHLHE41, LINC00477, CHD6, ACOT1, STK38L,
RESF1, ETFBKMT, AMN1, SSPN, SMCO2, ITPR2, BICD1, EPHA3, RASSF8-AS1, DENND5B-AS1, SOX5, SPSB1, LMNTD1, RASSF8, LINC00273, MIR4302, LINC02909, TP53TG3D, DENND5B, BCAT1, ETFRF1, DNAI7, IRAG2, KRAS, HEATR4

Low copy number (292):
RASL10A, GAS2L1, LINC01277, EWSR1, ZNF429, GRIN2A, LOC642929, TMEM236, MIR511, NPEPL1, STX16, STX16-NPEPL1, RAB22A, GNAS, MIR296, GNAS-AS1, MIR298, NELFCD, LOC100506384, LOC642236, VWF, FAM217B, PPP1R3D, SYCP2, EDN3,
ZNF831, TCEA2, LKAAEAR1, RGS19, SOX18, C20orf204, MIR941-1, MIR941-2, MIR941-4, MIR941-3, UCKL1-AS1, SAMD10, UCKL1, MIR1914, MIR647, PRPF6, ZNF512B, HELZ2, TPD52L2, ABHD16B, NPBWR2, STMN3, OPRL1, PPDPF, FNDC11,
PTK6, SRMS, TNFRSF6B, ZGPAT, LIME1, SLC2A4RG, SLC45A4, ATP5F1E, CTSZ, APCDD1L, ZNF883, MRC1, MIR4533, OGFR, MRGBP, SLCO4A1-AS1, SLCO4A1, MIR133A2, COL9A3, DPH3P1, TCFL5, MIR4758, PSMA7, MIR646HG, CABLES2,
RPS21, RBBP8NL, CDH26, HRH3, ADRM1, MIR1257, LAMA5, SPATA31A1, EEF1A2, RTEL1, RTEL1-TNFRSF6B, ARFRP1, ARFGAP1, MIR4326, COL20A1, MIR124-3, FLJ16779, BIRC7, MIR3196, NKAIN4, CHRNA4, YTHDF1, SLMO2-ATP5E, PRELID3B, TUBB1,
VAPB, FFAR2, DMKN, KRTDAP, SBSN, LINC01056, LINC00029, SPANXN2, LINC00446, BHLHE23, GID8, SLC17A9, LSM14B, MTG2, DNAJC5, KCNQ2, LOC100128682, LINC00659, DIDO1, CRMA, MIR1-1, OSBPL2, APCDD1L-DT, LOC63930, CRHR1,
WFDC12, WFDC5, KCNS1, YWHAB, STK4, WFDC11, WFDC9, WFDC10A, PI3, SLPI, SEMG2, WFDC6, EPPIN-WFDC6, SPINT3, EPPIN, RBPJL, SYS1, TP53TG5, SDC4, WFDC10B, WFDC13, MIR1-1HG, GATA5, SS18L1, UBE2C,
TNNC2, CCDC92, CTSA, PCIF1, PLTP, SNX21, MMP9, PCMTD2, AACS, MIR1208, EDNRB, LSR, USF2, HAMP, MATN4, WFDC3, DNTTIP1, STK4-DT, PABPC1L, WFDC2, SEMG1, PIGT, ZNF664, NEURL2, SPATA25,
ZSWIM1, ZSWIM3, ACOT8, ZNF335, FAM187B, HPN, FXYD3, GRAMD1A, FXYD7, ZNF792, LGI4, SCN1B, FXYD1, HPN-AS1, TOMM34, MIR5196, FXYD5, SCGB1B2P, WTIP, SCGB2B2, CTU2, DBNDD2, LOC400685, ZNF599, ZNF181,
ZNF302, KCTD15, LRMDA, ACACA, CD22, LINC00904, ZNF30, SYS1-DBNDD2, PDCD2L, GPI, UBA2, GARRE1, CLSTN2, SCGB2B3P, FFAR1, SLC7A10, CEBPA-DT, CEBPA, CEBPG, LRP3, MIR5009, PHACTR3, LSM14A, NTSR1, HAR1B,
HAR1A, GPATCH1, FAAP24, RHPN2, SPINT4, TDRD12, NUDT19, RGS9BP, SLC7A9, CHST8, PDCD5, LOC400684, ZNF507, DPY19L3, LINC03103, WFDC8, ANKRD27, PEPD, ZNF664-RFLNA, IDO2, FAM238C, MYT1, MAG, CEP89, OR2T27,
SPANXA2-OT1, GMEB2, WDR88, ZNF438, CDH4, TMEM86B, PPP6R1, HSPBP1, BRSK1, ZNF784, PTPRH, SSC5D, SBK2, SBK3, ZNF628, ZNF865, NAT14, SHISA7, ZNF524, ISOC2, ZNF579, FIZ1, ZNF580, CCDC106, ZNF581,
EPN1, TMEM150B, IL11, KMT5C, TMEM190, GARIN5B, COX6B2, UBE2S, FAM153A, EPS8L1, DNAAF3, PPP1R12C, SYT5, U2AF2, NLRP9, RPL28, TMEM238
